Organism: Homo sapiens
Source: miEAA, miRBase Seed family mature

microRNAs (2):
- hsa-miR-3136-3p
- hsa-miR-7155-3p

microRNA set: GGCCCAA
